# GO0019911 structural constituent of myelin sheath

Organism: Homo sapiens
Source: miEAA, miRWalk GO mature

microRNAs (2):
- hsa-miR-1-3p
- hsa-miR-124-3p
